Organism: Mus musculus
Source: MSigDB 2026.2.Mm, Mammalian Phenotype Ontology

Members (14):
- Etv1 (ets variant 1)
- Scn10a (sodium channel, voltage-gated, type X, alpha)
- Ank3 (ankyrin 3, epithelial)
- Cacna1g (calcium channel, voltage-dependent, T type, alpha 1G subunit)
- Trpv1 (transient receptor potential cation channel, subfamily V, member 1)
- Gria4 (glutamate receptor, ionotropic, AMPA4 (alpha 4))
- Kcnt1 (potassium channel, subfamily T, member 1)
- Oprm1 (opioid receptor, mu 1)
- Arhgef9 (CDC42 guanine nucleotide exchange factor 9)
- Madd (MAP-kinase activating death domain)
- Kcnmb2 (potassium large conductance calcium-activated channel, subfamily M, beta member 2)
- Scn1a (sodium channel, voltage-gated, type I, alpha)
- Kcna2 (potassium voltage-gated channel, shaker-related subfamily, member 2)
- Kcnma1 (potassium large conductance calcium-activated channel, subfamily M, alpha member 1)

Set: MP_IMPAIRED_ABILITY_TO_FIRE_ACTION_POTENTIALS
anomaly resulting in reduced changes in membrane potentials occurring in nerve or other excitable tissue when excitation occurs
Exact source: MP:0002578
